GO term: endoplasmic reticulum cisternal network assembly
Species: Arabidopsis thaliana
Database: Gene Ontology annotations
Description: The aggregation, arrangement and bonding together of a set of components to form the endoplasmic reticulum (ER) cisternal network. The ER cisternal network is the ER part that comprises the membranes with low curvature in cross-section.
Identifier: GO:0071784
Synonyms: endoplasmic reticulum cisternal network formation; ER cisternal network assembly; ER cisternal network formation
Parent terms: is a cellular component assembly; is a endoplasmic reticulum cisternal network organization
Aspect: biological process
Evidence codes: IGI genetic interaction

Genes annotated directly (2):
- AT2G24330 (integral membrane metal-binding family protein (DUF2296)): acts upstream of or within, IGI with AT4G31080 PMID:30010972
- AT4G31080 (integral membrane metal-binding family protein (DUF2296)): acts upstream of or within, IGI with AT2G24330 PMID:30010972
